Organism: Homo sapiens
Source: Enrichr library GWAS Catalog 2025
Set type: genes mapped to variants associated with a trait
Resource: https://www.ebi.ac.uk/gwas

Genes (10):
HLA-DQB1, ZNF512, ADH1B, CLPTM1L, CCDC121, AIF1, SPATA31H1, GPN1, LAMC3, MICB

Gene set: ORAL CAVITY CANCER
